# Schnitzler syndrome

Organism: Homo sapiens
Source: Enrichr library Rare Diseases GeneRIF ARCHS4 Predictions
Set type: genes associated with a disease
Resource: https://www.ncbi.nlm.nih.gov/gene/about-generif

Genes (200):
AC013444.1, ACSL1, ADA2, ADAM8, ADCY7, ADGRE1, ADGRE2, ADGRE5, ADORA2A, AIF1, AKNA, AMPD3, AOAH, AP5B1, APOBR, AQP9, ARAP1, ARHGAP30, ARHGAP4, ARHGAP45, ARHGAP9, ARHGEF1, ARHGEF2, ARRB2, BCL3,
BTK, C11orf21, C5AR1, CASP4, CCR1, CCRL2, CD300E, CD300LB, CD4, CD53, CD93, CEBPB, CFP, CHST11, CORO7, CSRNP1, CTSS, CXCL3, CXCL8, CYBA, CYTH1, CYTH4, DENND5A, DOCK2, DOK3,
EFHD2, EHBP1L1, EHD1, ELF4, ELL, EMILIN2, EML3, FERMT3, FGR, FMNL1, FOSL2, GMIP, GNA15, GNAI2, GPR132, GPR84, GPSM3, GRAMD1A, GRK2, HCK, HCLS1, HLA-E, IL10RA, IL17RA, IL1A,
IL6R, IRAK2, IRAK3, IRF5, ITGAX, KDM6B, LAPTM5, LCP1, LCP2, LGALS9, LILRA1, LILRA6, LILRB1, LILRB2, LILRB3, LIPN, LRCH4, LRRC25, LSP1, LYN, MAN2B1, MAP3K3, MAP3K8, MAPKAPK2, MCL1,
MGAT1, MPEG1, MSN, MYO1F, MYO1G, MYO9B, NCF2, NCF4, NCKAP1L, NFAM1, NFKB1, NFKB2, NFKBIZ, NINJ1, NLRP3, NOD2, NRROS, OLR1, OSCAR, P2RX1, PARVG, PECAM1, PFKFB3, PIK3AP1, PIK3R5,
PILRA, PIM3, PLAUR, PLCB2, PLEK, PLEKHO1, PLEKHO2, PNRC1, PPM1F, PPP1R15A, PPP1R18, PRKCD, PSTPIP2, PTAFR, PTGS2, PTPN6, PTPRE, RASA3, RASGRP2, RASSF5, RELB, RELT, RHOG, RIN3, RNF19B,
SAMSN1, SBNO2, SCARF1, SERPINB2, SERPINB8, SH2B3, SHKBP1, SIGLEC14, SIGLEC9, SIPA1, SIRPA, SLC11A1, SLC15A3, SLC43A2, SMAP2, SOCS3, SPI1, STAT5A, STAT6, STK40, STX11, STXBP2, TBXAS1, TCIRG1, TFEC,
THEMIS2, TICAM1, TLN1, TLR2, TLR4, TMEM127, TNF, TNFAIP2, TNFRSF1B, TNFSF13, TNIP1, TOM1, TPP1, TRAF1, TREM1, TYMP, UBA7, UNC13D, VASP, VAV1, VSIR, WAS, WIPF1, ZC3H12A, ZYX
